GO term: regulation of translational initiation by eIF2 alpha phosphorylation
Species: Candida dubliniensis CD36
Database: Gene Ontology annotations
Description: Any process that modulates the frequency, rate or extent of translation initiation in response to stress by the phosphorylation of eIF2 alpha.
Identifier: GO:0010998
Synonyms: eIF2 alpha phosphorylation in response to stress; regulation of translational initiation by eIF2 alpha phosphorylation in response to stress
Parent terms: is a protein phosphorylation; is a regulation of translational initiation in response to stress
Aspect: biological process
Evidence codes: IEA electronic annotation

Genes annotated directly (1):
- GCN2 (serine/threonine-protein kinase): acts upstream of or within, IEA
